Phenotype: invasive growth: delayed
Species: Candida albicans SC5314
Database: Candida Genome Database phenotype annotations
Description: Penetration of cells into a solid substrate during filamentous growth.
Child terms with annotated genes: invasive growth: delayed (Congo Red) (1)

Genes whose perturbation gives this phenotype (1):
- MSB2 (Msb2p): null, homozygous diploid, classical genetics, embedded agar conditions PMID:20384695

Further genes annotated to more specific terms (1):
SSU81
